aryl hydrocarbon receptor complex
Danio rerio, Gene Ontology annotations

A protein complex that acts as an aryl hydrocarbon (Ah) receptor. Cytosolic and nuclear Ah receptor complexes have different subunit composition, but both contain the ligand-binding subunit AhR.

Identifier: GO:0034751
Synonyms: AhR complex; AHRC
Parent terms: is a signaling receptor complex; is a intracellular protein-containing complex
Aspect: cellular component
Evidence codes: IBA biological aspect of ancestor; ISS sequence or structural similarity

Genes annotated directly (1):
- hsp90ab1 (heat shock protein 90 alpha family class B member 1): part of, ISS

Genes annotated directly: part of, IBA (4):
bmal2, arnt, bmal1b, arnt2
